Organism: Homo sapiens
Source: Orphanet rare diseases and associated genes

Associated genes (1):
- MIR204 (microRNA 204): disease-causing germline mutation(s) (gain of function), PMID:26056285 PMID:26159420

Disease: Familial progressive retinal dystrophy-iris coloboma-congenital cataract syndrome
A rare, genetic retinal disorder characterized by bilateral iris coloboma, progressive retinal dystrophy and marked loss of vision, with or without congenital cataracts. Iridolenticular adhesions, scattered retinal pigmented epithelia mottling, and mild hypermetropic astigmatism may be associated.
Identifier: ORPHA:488197
Parent terms: is a Anterior segment developmental anomaly without extraocular manifestations; is a Rare disorder with progressive generalized retinal disorder as a major feature
